Gene set: TG(18:1(11Z)/22:0/20:4(8Z,11Z,14Z,17Z))
Species: Homo sapiens
Database: Harmonizome dataset HMDB Metabolites of Enzymes
Link: http://www.hmdb.ca/metabolites/HMDB49193
Set type: metabolite
Association: protein-metabolite associations by manual literature curation
Measurement: association by literature curation

Genes (34):
APOA1, APOA4, APOA5, APOB, APOC3, APOE, CD36, CEL, CES1, CETP, CPT1A, CPT1B, CPT2, DGAT1, DGAT2, LIPA, LIPC, LIPE, LIPF, LIPG, LPL, MGLL, MOGAT1, MOGAT2, MOGAT3,
MTTP, P4HB, PLB1, PNLIP, PNLIPRP1, PNLIPRP2, PNPLA3, PNPLA4, SLC27A1
